Organism: Homo sapiens
Source: Harmonizome dataset TargetScan Predicted Conserved microRNA Targets
Set type: microRNA
Association: target gene-microRNA associations predicted using conserved miRNA seed sequences
Measurement: association by computational motif search

Genes (192):
MKLN1, CSGALNACT1, NBEA, NSUN4, MORC4, CERS6, ADNP2, ZNF711, GCNT2, SPPL3, HIF3A, CDR2L, FGD1, ENO2, SYNRG, RPTN, STAU1, BCORL1, PPME1, PHF21A, MAFA, ARK2C, TMTC4, ANKRD13B, ZNF827,
PLEKHM3, ZFP41, ZFAND5, SPAG9, SELP, LINC03122, LRRC4, ZMYND11, PRPF40A, TPM4, KPNA4, BAIAP2, AKT1, SNX13, UBP1, EID1, RORA, PLPP6, HES2, NHLH1, ADAMTS4, EBF1, SOWAHB, SYT7, CNEP1R1,
TNRC6A, KLHL12, WDR44, BPTF, PAIP2, CAMTA2, USP10, C11orf87, FNDC3A, HOXC4, SASH1, ABHD5, XPR1, CARM1, VPS11, KLHL24, ETV5, MGAT5B, GSE1, N4BP3, ZEB2, SEMA4C, RALGAPB, RIMS2, DLG2,
FRMD4A, TEX264, HEYL, VSTM2L, PELI3, ZKSCAN1, SMAD2, SYVN1, TAOK1, MAML1, RMND5A, BCKDK, SIM2, EPHA7, TMEM184B, HNRNPC, ADGRL1, SCAI, MAPK11, SYNCRIP, FIMP1, SMG1, KPNA3, ABHD4, ELAVL3,
ZCCHC14, HIF1AN, TAPT1, BTG1, CD99L2, CAPRIN1, RGMB, SOS1, PLA2G3, KCNK3, SMAP2, PLCXD3, LOXL4, YAF2, MOCS1, MAP4, CREB5, BAZ2B, RUNX1T1, ACAN, PLAGL2, APBA1, DTX4, LIMD1, CD248,
PCBP2, RIMKLA, TBC1D8B, SNHG28, TBC1D9B, BNC2, MARK2, TMEM101, GGCX, OXNAD1, TMEM40, PHF19, SMURF1, DENND1A, ARMH3, ZNF781, IPPK, HNRNPA2B1, MPP2, SCRT2, PDS5A, FMNL3, ANK1, PLXNB2, NFIX,
KMT2D, SHMT2, FAM53B, GRIP2, PPP1R16B, SPTBN1, LSAMP, UBFD1, KRABD4, NSMF, MRPL42, CDX2, GPR88, CALN1, CDK19, FGD6, KIAA0232, PRDM7, SEMA6A, CLIP2, GK5, NOL4L, MEF2A, URM1, GDF11,
NLGN2, KCNJ10, ILDR2, SIAH3, TNRC6B, ZNF516, LIN28A, VAPB, TMEM120B, PITPNM3, MAPT, VTI1A, SLC46A1, FLT1, FBXL18, NFIA, SMPD3

Gene set: hsa-miR-548q
Link: http://www.targetscan.org/cgi-bin/targetscan/vert_70/targetscan.cgi?mirg=hsa-miR-548q
